# ZNF575 (zinc finger protein 575)

Organism: Homo sapiens
Source: ChEA3 tissue library, fibroblast
Content: genes co-expressed with the factor in samples of this tissue

Co-expressed genes (300):
PRG2, MTHFR, UROS, ZBP1, L3MBTL4, APEX2, RP11-1109M24.13, MTND2P24, CCNP, MTCO1P53, TBC1D20, EEF1DP3, POLR3K, PSMB7, LAG3, UPB1, RHBG, CD38, RP4-796I17.5, AC113404.1, NPAP1P2, LAX1, LAMC3, RP11-574E24.3, NEDD8-MDP1,
PRKCZ, HGSNAT, SYT17, GALNT9, HES2, NAP1L6P, SLC9A4, PNISR, COQ4, ZNF101, ZNF587B, RP11-820K3.3, F8A1, HEATR4, KCNT1, BIVM, HNF4G, SLC25A41, FYB2, NICN1, SLC37A3, POLR2M, CTD-2528L19.3, VAX1, DOCK8-AS1,
RP11-542C16.2, DNAAF10, MAGEA10, PEX16, EFCAB5, WDR59, DGCR8, RADIL, CLDN19, C19orf25, ZNF577, ANG, TBX19, PHF12, ZNF704, FHIP2A, RUSC1, SVOP, LILRA2, BTNL9, TMEM116, GIMAP2, LRTM2, OR10V3P, SERBP1P1,
PCDH11Y, NUFIP1, SLC35G5, FBXO46, PALM, CCZ1B, CRYGS, UNGP1, KREMEN1, ADGRF2P, RP11-209M4.1, PLA2G6, GOLGA8B, MALSU1, RBM3, EIF1AD, KLB, RPSAP36, CASQ1, CCM2, ERICH3, SLC19A4P, SPMIP8, KCNAB3, GEMIN6,
CNGA1, AGPAT4, FANCE, GPR65, OLA1P2, BICRA, KLF5, AD000671.6, TADA3, SLAMF6, TESC, NMNAT1, ATP2B2, MIA2, SSX5, PADI4, HSPD1P6, KIAA1614, MGC2752, GSDMA, PLEKHG3, STEEP1, MRPL48, CLNK, DHFR2,
TAC4, SLC3A1, TOX3, MAX, NUDT6, IQANK1, PNPLA2, BRCA1, APOBEC3A, PTK6, RP11-58E21.1, DENND4C, TMC7, STX8, SPG7, ATP5MF, PDHX, WDR7, RP11-331G2.6, ZNF232, SLA2, NIBAN3, PRKXP1, CTD-2192J16.17, RP11-1109M24.14,
MYO18A, RPL26P19, EXOC3L4, CALM1, ZNF670-ZNF695, SIN3B, BORCS7, EXO5, ACSBG1, CDPF1, NME6, PLA2G2C, UFC1, CCDC30, MC2R, PRKRA, RSU1P2, MRPL53, RP11-428G5.7, C19orf47, PLA2G4E, WDR73, CEP135, RSPO1, H3P16,
UBE2L5, SH3GL1, PCDHA9, CCDC28A-AS1, OR7E94P, BCAM, TUBB4A, LSAMP, RP11-791G16.2, NTAN1, NUMBL, COX19, GSTT4, ICAM2, ARHGAP42P4, MED15P9, NBPF11, RP11-570L14.1, SCN1A, MAST1, MED11, NFATC4, HDAC10, NLRP8, APELA,
IMMP2L, CRACR2A, PMM1, DNAH17, SNRK, B9D2, SGSM3, RP11-809N15.3, CEACAM8, GTF3C5, B3GALT5, XRN2, HIC1, ABO, AARD, RAB11B, DNAJC12, SH2D3A, SENP8, ADGRD2, SUN3, KLHL26, PTCD2, NT5C, DTX4,
LRRC25, RP1-217P22.2, CCDC122, B3GAT3, CTD-2179L22.1, LPAR1, CLN3, NPAP1P3, ASCC3, MRPS31P5, BHMT2, MICOS13, ANKRD26, PHLDB1, DCTD, CARS2, CUTA, KCTD19, ATP5MJ, RPL21P122, SLC38A6, AC129778.2, FAM50A, ZNF394, GABARAP,
MSRB2, PPRC1, ARL14EP, DNAH2, SMOC1, KLHL8, NXF1, HHLA2, MRPL58, SDE2, STKLD1, RALY, ZNF257, ZNF644, OCLN, APBA3, SRL, ARHGAP42P5, LRRC36, ATP6V0D2, KBTBD3, AUNIP, KCNG4, EIF6, EIPR1,
CIB1, MYL10, ZFYVE21, RPUSD3, TMPRSS11BNL, NAXE, POLR1C, SLC15A3, PRKN, CDC20B, MT-CYB, AZI2, PRELID1, AP003068.18, LMX1B, TMEM108, TEX11, MED31, FAM149A, GALE, ANKRD44, FAIM, ZBTB3, MILR1, KIAA1755
